Organism: Mus musculus
Source: Mouse Genome Informatics, Mammalian Phenotype annotations of single-gene genotypes

Genes whose perturbation gives this phenotype (2):
- Ttll1 (tubulin tyrosine ligase-like 1): Ttll1<tm1Seto>/Ttll1<tm1Seto> PMID:20498047
- Dnai1 (dynein axonemal intermediate chain 1): Dnai1<tm1.1Leo>/Dnai1<tm1.1Leo> PMID:20498047

Phenotype: coughing
a sudden expulsion of air through the large breathing passages that can help clear them of fluids, irritants, foreign particles and microbes; as a protective reflex, coughing can be repetitive with the cough reflex following three phases: an inhalation, a forced exhalation against a closed glottis, and a violent release of air from the lungs following opening of the glottis, usually accompanied by a distinctive sound
Identifier: MP:0031088
Synonyms: cough; tussis
Parent terms: is a abnormal respiratory system physiology
